GOBP_PROTEIN_CONTAINING_COMPLEX_LOCALIZATION
Homo sapiens, MSigDB 2026.2.Hs, GO biological process

protein-containing complex localization

Exact source: GO:0031503

Members (78):
ADAM10, AKAP5, AKAP9, AKIRIN2, AP3D1, ARHGAP44, BIRC5, C1QL2, C1QL3, CACNG2, CACNG3, CACNG7, CALY, CEP72, CNIH3, CPLX1, DAG1, DLG1, DLG2, DLG4, DZIP1, EPB41L3, ERBB2, ERBB4, EXOC4,
EZR, FXR1, GABARAP, GHSR, GIT1, GPC4, GPC6, GPHN, GRIP1, GRIP2, GRIPAP1, HIP1, HRAS, IPO9, IQSEC2, KLHL21, LGI1, LHFPL4, LMNA, LMNB1, LMNB2, LRRC7, MAP2K1, MIOS, MZT1,
NACC2, NDC1, NETO1, NETO2, NPTX1, NSG1, NSG2, OGT, OLFM1, PCM1, RAB11A, RAB8A, RALB, RAP1A, RAPSN, RCC2, SACM1L, SCRIB, SEH1L, SMAD7, SPAG17, STX3, TMEM108, TRAF6, VPS26B,
VPS35, VWC2, ZNF365
